Organism: Homo sapiens
Source: miEAA, miRWalk GO mature

microRNAs (31):
hsa-let-7a-5p, hsa-let-7b-5p, hsa-let-7e-5p, hsa-let-7f-5p, hsa-miR-100-5p, hsa-miR-10a-5p, hsa-miR-122-5p, hsa-miR-124-3p, hsa-miR-125a-3p, hsa-miR-149-5p, hsa-miR-16-5p, hsa-miR-183-5p, hsa-miR-185-5p, hsa-miR-186-5p, hsa-miR-196a-5p, hsa-miR-218-5p, hsa-miR-24-3p, hsa-miR-26b-5p, hsa-miR-296-3p, hsa-miR-29a-3p, hsa-miR-30a-5p, hsa-miR-320a-3p, hsa-miR-320b, hsa-miR-320d, hsa-miR-423-5p,
hsa-miR-484, hsa-miR-615-3p, hsa-miR-758-3p, hsa-miR-877-3p, hsa-miR-877-5p, hsa-miR-937-3p

microRNA set: GO0001504 neurotransmitter uptake
